Set: rnf168
Organism: Homo sapiens
Source: Harmonizome dataset GeneRIF Biological Term Annotations
Set type: biological term
Association: gene-biological term associations from literature-supported statements describing functions of genes
Measurement: association by literature curation
ring finger protein 168, E3 ubiquitin protein ligase. This gene encodes an E3 ubiquitin ligase protein that contains a RING finger, a motif present in a variety of functionally distinct proteins and known to be involved in protein-DNA and protein-protein interactions. The protein is involved in DNA double-strand break (DSB) repair. Mutations in this gene result in Riddle syndrome. [provided by RefSeq, Sep 2011] (NCBI Entrez Gene Database, 165918)

Genes (24):
H2AX, MDC1, RNF8, USP3, NPM1, TRIP12, TP53BP1, H2AC20, UBE2B, RAD18, NIPBL, RNF2, BRCA1, UIMC1, UBE2N, RNF168, H2AC18, UBR5, USP17L2, UBE2A, UBE2V2, HERC2, RNF169, CBX3
